cfa-miR-542
Canis lupus familiaris, miRDB v6.0

Method: targets predicted by MirTarget, scored from 50 to 100; a score above 80 is most likely real

Predicted targets, score 80 to 90 (52):
ACP7 ADCY9 ANKMY2 ARHGAP5 ATF3 ATP6V0E1 BRK1 CD274 CFAP52 CRTAM CST6 CTCF CTLA4 DCBLD2 ELAVL2 ENPP1 ENTREP2 FBXO9 FLRT3 GFRA1 GMEB2 GPC6 GRPR HERC3 HES4
HMG20A IGF2BP1 JADE2 LOC106557472 LSAMP MKLN1 MOXD1 MSN MYH9 NEXMIF PAH PAK3 PIGQ PUM2 SPEG SPINDOC SUN2 SV2B TCF12 TGFBR3 TIMM8A TMED4 TPC3 TRIM66 USP25
WBP11 YPEL5

Predicted targets, score 90 to 100 (16):
- ALCAM (activated leukocyte cell adhesion molecule)
- CDC5L (cell division cycle 5 like)
- EVC (EvC ciliary complex subunit 1)
- FYCO1 (FYVE and coiled-coil domain autophagy adaptor 1)
- GABARAP (GABA type A receptor-associated protein)
- GLT6D2 (glycosyltransferase 6 domain containing 2)
- HIPK3 (homeodomain interacting protein kinase 3)
- PIK3C2B (phosphatidylinositol-4-phosphate 3-kinase catalytic subunit type 2 beta)
- PRIMPOL (primase and DNA directed polymerase)
- RAD18 (RAD18 E3 ubiquitin protein ligase)
- SLC12A2 (solute carrier family 12 member 2)
- SPRED1 (sprouty related EVH1 domain containing 1)
- SYT17 (synaptotagmin 17)
- SYT6 (synaptotagmin 6)
- TMEM65 (transmembrane protein 65)
- ZYG11B (zyg-11 family member B, cell cycle regulator)

Transcript models since retired from RefSeq, score 80 or more (103):
XM_005627912, XM_014120708, XM_545841, XM_005626549, XM_005630075, XM_005615399, XM_003435472, XM_014117797, XM_005620819, XM_014110886, XM_014111609, XM_545282, XM_014111610, XM_005637533, XM_005620209, XM_014112401, XM_545071, XM_005640420, XM_014120707, XM_014110398, XM_005619379, XM_014107253, XM_014110400, XM_005619378, XM_005632634,
NM_001003199, XM_014113721, XM_005641174, XM_014107254, XM_005630077, XM_005627910, XM_005641169, XM_005626687, XM_005630168, XM_014115027, XM_005630639, XM_014119721, XM_005632658, XM_534245, XM_005620211, XM_014122784, XM_014112369, XM_844298, XM_005623314, XM_005637532, XM_005627911, XM_005620210, XM_014111857, XM_005621507, XM_005621504,
XM_014115082, XM_005621506, XM_843988, XM_014109096, XM_014110888, XM_005641507, XM_005641171, XM_014115834, XM_005637762, XM_014110399, XM_003435261, XM_005626681, XM_014112368, XM_005616605, XM_014119893, XM_014120704, XM_014120706, XM_014120171, XM_014115084, XM_003433916, XM_014109432, XM_005630076, XM_014110887, XM_546342, XM_014111856,
XM_547151, XM_014118036, XM_005632220, XM_014118670, XM_014110889, XM_014109430, XM_545293, XM_005638451, XM_859339, XM_003639403, XM_005626679, XM_853513, XM_005621505, XM_005629994, XM_005621509, XM_014110401, XM_005638449, XM_005628988, XM_005638450, XM_014122781, XM_014115768, XM_005641170, XM_005618331, XM_014113718, XM_857398,
XM_005626685, XM_014115106, XM_014109528
